# Phkb

Organism: Mus musculus
Source: miEAA, NPInter mature

microRNAs (3):
mmu-miR-207, mmu-miR-135a-5p, mmu-miR-135b-5p
